GO term: positive regulation of hippo signaling
Species: Macaca mulatta
Database: Gene Ontology annotations
Description: Any process that activates or increases the frequency, rate or extent of hippo signaling.
Identifier: GO:0035332
Synonyms: positive regulation of hippo signaling pathway
Parent terms: is a regulation of hippo signaling; is a positive regulation of intracellular signal transduction
Regulates: positively regulates hippo signaling
Aspect: biological process
Evidence codes: IBA biological aspect of ancestor; IEA electronic annotation

Genes annotated directly (1):
- CORO7 (coronin 7): involved in, IEA; IBA

Genes annotated directly: involved in, IEA (10):
YWHAE TIAL1 STK3 SOX11 ARRDC3 PRP4K AARS1 SFN DLG5 STK4

Genes annotated directly: involved in, IBA (5):
FRMD6, PTPN21, FRMD1, SCHIP1, PTPN14
